regulation of trans-synaptic signaling by endocannabinoid, modulating synaptic transmission
Canis lupus familiaris, Gene Ontology annotations

Any process that modulates the frequency, rate or extent of trans-synaptic signaling by endocannabinoid, modulating synaptic transmission.

Identifier: GO:0150036
Parent terms: is a modulation of chemical synaptic transmission
Regulates: regulates trans-synaptic signaling by endocannabinoid, modulating synaptic transmission
Aspect: biological process
Evidence codes: IEA electronic annotation

Genes annotated directly (2):
- CNRIP1 (cannabinoid receptor interacting protein 1): involved in, IEA
- FAAH (fatty acid amide hydrolase): involved in, IEA
